Organism: Rattus norvegicus
Source: Rat Genome Database disease ontology annotations
Evidence codes: ISO sequence orthology

Genes annotated directly (14):
- Abcc9 (ATP binding cassette subfamily C member 9): ISO from ClinVar PMID:25741868
- Fktn (fukutin): ISO PMID:17036286
- Flnc (filamin C): ISO from ClinVar PMID:25741868
- Ldb3 (LIM domain binding 3): ISO from ClinVar PMID:20474083
- Lmna (lamin A/C): ISO from ClinVar PMID:11897440
- Myh6 (myosin heavy chain 6): ISO from ClinVar PMID:15998695
- Myh7 (myosin heavy chain 7): ISO from ClinVar PMID:15769782
- Mypn (myopalladin): ISO from ClinVar PMID:22286171
- Rbm20 (RNA binding motif protein 20): ISO from ClinVar PMID:19712804
- Ryr2 (ryanodine receptor 2): ISO from ClinVar PMID:25741868
- Scn5a (sodium voltage-gated channel alpha subunit 5): ISO from ClinVar PMID:11901046; ISO from ClinVar PMID:16712702
- Tnni3 (troponin I3, cardiac type): ISO from ClinVar PMID:11735257
- Tnnt2 (troponin T2, cardiac type): ISO from ClinVar PMID:15542288
- Ttn (titin): ISO from CTD PMID:11788824; ISO from ClinVar PMID:23975875

Disease: dilated cardiomyopathy 1B
A dilated cardiomyopathy that has material basis in variation in the chromosome region 9q13.
Identifier: DOID:0110443
Synonyms: CMD1B; CMPD1; familial dilated cardiomyopathy 1; familial hypokinetic dilated cardiomyopathy; FDC1
Parent terms: is a autosomal dominant disease; is a dilated cardiomyopathy
